Relations of Homo sapiens INPPL1 in MSigDB transcription factor motif sets, through Pathway Commons

INPPL1 has its expression controlled by CDX2; ETV4; GTF2A1; GTF2A2; IL10; LHX3; MEF2A; MEIS1; PDX1; POU1F1; POU3F2; POU6F1; PRRX2; REPIN1; RUNX1; SP1; TFAP4; TGIF1; VSX1; YY1.